Relations of Homo sapiens TFCP2L1 in curated interaction databases, through Pathway Commons

TFCP2L1 interacts with BRD4 (BioGRID) [PMID 32416067]; CFAP20 (IntAct/BioGRID) [PMID 21988832]; HSPB8 (BioGRID) [PMID 33961781]; RBM8A (BioGRID) [PMID 22939629]; SF3A1 (HPRD) [PMID 15471945]; SMAD4 (BioGRID) [PMID 31932471]; TFAP4 (BioGRID) [PMID 19505873]; TFCP2 (IntAct/BioGRID) [PMID 28514442, 33961781]; UBP1 (BioGRID) [PMID 33961781].